Organism: Homo sapiens
Source: miEAA, miRTarBase mature

microRNAs (1):
- hsa-miR-127-5p

microRNA set: MBP
